# argininosuccinate lyase activity

Organism: Candida tropicalis MYA-3404
Source: Gene Ontology annotations
Aspect: molecular function
Evidence codes: IEA electronic annotation

Catalysis of the reaction: N-(L-arginino)succinate = fumarate + L-arginine.

Genes annotated directly (1):
- ARG4 (argininosuccinate lyase): enables, IEA

Identifier: GO:0004056
Parent terms: is a amidine-lyase activity
